Organism: Homo sapiens
Source: Enrichr library Elsevier Pathway Collection
Set type: genes taking part in a curated pathway
Resource: http://www.transgene.ru/disease-pathways/

Genes (12):
ICAM1, STAT3, JAK2, CXCL12, IL6, VCAM1, TNF, PECAM1, TGFB1, CCL4, CCL2, IL1B

Gene list: Cochlear Inflammation (Noise-Induced)
